# regulation of DNA binding (GO:0051101)

Organism: Caenorhabditis elegans
Source: WormEnrichr library GO Biological Process GeneRIF Predicted zscore
Set type: genes predicted for the term from their co-expression with genes already linked to it

Genes (200):
klp-19, swsn-4, pis-1, B0511.12, athp-2, gsox-1, ints-2, ssl-1, lex-1, npp-8, lin-36, rgr-1, sup-17, swsn-7, cnt-2, C50F2.2, dcr-1, prp-8, bltp-2, lin-13, nmy-2, zen-4, cyk-4, pcmd-1, cbp-1,
dog-1, rig-4, T16G12.6, lsy-12, dcap-2, set-16, lin-35, plk-1, snpc-4, mep-1, gex-3, dna-2, pqn-59, Y79H2A.3, zyg-9, dpy-28, gcn-2, C50B6.3, depd-5, ubr-5, smc-3, scc-2, mcm-2, him-1, C32D5.10,
sumv-1, ztf-20, math-33, hcp-1, apr-1, mel-28, sin-3, ZK688.5, rsa-2, taf-1, hira-1, spdl-1, rha-1, glp-1, aspm-1, xpo-1, thoc-2, hrpu-1, polq-1, npp-6, hmp-2, nfi-1, vab-1, evl-14, rod-1,
npp-7, usp-48, sur-2, pqn-87, lat-1, rbr-2, sas-1, let-711, pqe-1, Y48G1C.8, dhc-1, scc-3, gldr-2, phf-10, tam-1, cam-1, bmk-1, ztf-8, rin-1, let-418, unc-71, gon-4, capg-1, let-363, F12F6.1,
attf-3, sftb-1, T24B8.7, mask-1, tmem-131, brf-1, adr-1, smc-4, orc-1, spr-5, apc-1, fcd-2, kin-4, D1044.6, daf-15, atm-1, mig-38, citk-2, emb-5, met-2, mel-11, wnk-1, mcd-1, ints-1, spt-5,
tbck-1, ttc-17, top-2, mtm-3, tim-1, F54B3.1, egl-27, mtk-1, mrck-1, taf-2, ppm-1.D, arid-1, npp-10, sax-7, sinh-1, csk-1, cmtr-1, maco-1, let-526, scc-1, rict-1, lin-49, noca-1, pold-1, dgk-4,
mre-11, Y77E11A.7, hcp-6, aap-1, ama-1, rrf-3, teg-4, snrp-200, cdh-4, cip-2A, mes-4, rbm-26, let-765, trr-1, srgp-1, hmp-1, F26G1.1, hsr-9, gei-6, smc-6, baz-2, npp-14, ulp-2, tra-2, unc-40,
tlk-1, npp-21, icp-1, ced-5, cdc-5L, rad-54.L2, smgl-2, pig-1, athp-1, lin-38, par-3, msh-6, pbrm-1, pole-1, ani-1, isw-1, M03C11.3, mes-3, clk-2, atl-1, citk-1, tres-1, ubr-4, npp-3, apc-17
